Organism: Homo sapiens
Source: Enrichr library PFOCR Pathways 2023
Set type: genes read from a pathway figure of a published paper
Resource: https://pfocr.wikipathways.org/

Genes (21):
- ANGPTL1 (angiopoietin like 1)
- ASPN (asporin)
- CEBPA (CCAAT enhancer binding protein alpha)
- CEP72 (centrosomal protein 72)
- CLDN1 (claudin 1)
- CLDN3 (claudin 3)
- ETV4 (ETS variant transcription factor 4)
- FABP6 (fatty acid binding protein 6)
- FGF18 (fibroblast growth factor 18)
- FUT1 (fucosyltransferase 1 (H blood group))
- GDF15 (growth differentiation factor 15)
- IFITM1 (interferon induced transmembrane protein 1)
- MB (myoglobin)
- MEF2C (myocyte enhancer factor 2C)
- MMP2 (matrix metallopeptidase 2)
- MMP25 (matrix metallopeptidase 25)
- MYOT (myotilin)
- PGD (phosphogluconate dehydrogenase)
- SMPDL3A (sphingomyelin phosphodiesterase acid like 3A)
- TNF (tumor necrosis factor)
- TRIB3 (tribbles pseudokinase 3)

Gene set: PMC3535184 F4
Study: PMC3535184
